# regulation of cellular protein localization (GO:1903827)

Organism: Caenorhabditis elegans
Source: WormEnrichr library Coexpression Predicted GO Biological Process 2018
Set type: genes predicted for the term from their co-expression with genes already linked to it

Genes (147):
pas-6, spcs-2, prdx-2, F28C10.3, T13F2.2, hsb-1, siah-1, E02H4.6, ccf-1, C28F5.4, dbt-1, rpt-4, oaz-1, dpy-30, tram-1, rer-1, cdc-42, pbs-4, rnp-1, clp-4, pbs-2, zer-1, Y47G6A.18, rpt-1, npp-18,
ran-1, gsk-3, nos-2, rpn-7, drap-1, ensa-1, cks-1, F18H3.4, mlc-5, cdd-2, plin-1, pie-1, prx-14, pos-1, pph-6, lmtr-2, har-1, C09D4.3, rbm-22, cfim-1, cni-1, ubc-18, sgt-1, vps-37, snap-1,
W04C9.2, W06F12.3, him-14, C34C12.8, ric-7, taf-10, cgp-1, rab-1, fog-3, ftt-2, sft-4, atp-5, bath-41, Y22D7AL.10, F01G4.6, ubc-1, let-92, blos-4, saps-1, ran-4, mev-1, wdr-12, mak-2, snb-1, W03A5.1,
zip-2, gnrr-2, rab-11.1, rnf-5, cap-2, pyk-1, sod-1, atg-18, pas-1, cebp-1, pbs-7, Y92H12A.2, sftb-6, let-70, Y57E12AL.6, fkb-2, enu-3.1, F52B11.2, W09G3.8, clic-1, vps-29, arl-8, wip-1, sao-1, unc-108,
rpb-7, rpt-5, ulp-4, fath-1, mek-1, his-74, Y57G11C.33, sdhd-1, oma-1, zip-9, cmd-1, sec-12, dhfr-1, szy-2, tfg-1, snr-6, rhi-1, dlc-1, ZK945.8, ubc-20, unc-94, cysl-4, lig-4, T19D12.5, Y82E9BR.3,
cyb-3, vdac-1, sar-1, pqn-51, otub-1, W04G3.5, nipi-3, xpo-2, mag-1, msi-1, pfn-1, bckd-1A, pfn-2, C18B2.4, atp-3, syx-2, tag-191, snpn-1, dvc-1, rpn-3, frh-1, nyn-2
